Pathway: Asparagine and aspartate biosynthesis
Species: Homo sapiens
Database: PANTHER Pathway, Enrichment Map gene sets
Identifier: P02730

Genes (1):
- ASNS (asparagine synthetase (glutamine-hydrolyzing))
